# pterygium

Organism: Drosophila melanogaster
Source: Alliance of Genome Resources disease annotations
Evidence codes: IEA electronic annotation

A corneal disease that is characterized by a triangular tissue growth located in cornea of the eye that is the result of collagen degeneration and fibrovascular proliferation.

Associated genes (5):
- Cat (Catalase): marker via orthology, IEA based on CAT (Hsa)
- CatB (Catalase B): marker via orthology, IEA based on CAT (Hsa)
- Ogg1 (8-oxoguanine DNA glycosylase): implicated via orthology, IEA based on OGG1 (Hsa)
- p53 (p53): marker via orthology, IEA based on TP53 (Hsa)
- Pvr (PDGF- and VEGF-receptor related): marker via orthology, IEA based on KDR (Hsa)

Identifier: DOID:0002116
Synonyms: pterygiums; surfer's eye
Parent terms: is a corneal disease
